Organism: Mus musculus
Source: Gene Ontology annotations
Aspect: cellular component
Evidence codes: IBA biological aspect of ancestor; IEA electronic annotation; IMP mutant phenotype; ISO sequence orthology; ISS sequence or structural similarity

Genes annotated directly (10):
- Hsp90ab1 (heat shock protein 90 alpha (cytosolic), class B member 1): part of, IMP PMID:17517623; ISO; IEA
- Dnajc9 (DnaJ heat shock protein family (Hsp40) member C9): part of, ISS; IEA; ISO
- Psmg1: part of, IBA; IEA; ISO
- Rpap3 (RNA polymerase II associated protein 3): part of, ISO
- Hspb8 (heat shock protein family B (small) member 8): part of, IBA; IEA; ISO
- Ccdc47 (coiled-coil domain containing 47): part of, IBA; IEA; ISO
- Cdc37l1 (cell division cycle 37-like 1): part of, IBA
- Hspa8 (heat shock protein family A (Hsp70) member 8): part of, ISO
- Hsf1 (heat shock factor 1): part of, ISS; IEA
- Tsc1 (TSC complex subunit 1): part of, ISO

Genes annotated directly: part of, IEA; ISO (22):
- Bag2 (BCL2-associated athanogene 2)
- Bag3 (BCL2-associated athanogene 3)
- Cdc37 (cell division cycle 37)
- Dnaaf2 (dynein, axonemal assembly factor 2)
- Dnajb11 (DnaJ heat shock protein family (Hsp40) member B11)
- Dnajc2 (DnaJ heat shock protein family (Hsp40) member C2)
- Hsp90aa1 (heat shock protein 90, alpha (cytosolic), class A member 1)
- Hspa14 (HSPA14, heat shock protein family A (Hsp70) member 14)
- Pih1d2 (PIH1 domain containing 2)
- Ppp5c (protein phosphatase 5, catalytic subunit)
- Psmg2
- Psmg3
- Psmg4
- Ptges3 (prostaglandin E synthase 3)
- Ruvbl1 (RuvB-like AAA ATPase 1)
- Ruvbl2 (RuvB-like AAA ATPase 2)
- Sdf2 (stromal cell derived factor 2)
- Sdf2l1 (stromal cell-derived factor 2-like 1)
- Spag1 (sperm associated antigen 1)
- Stip1 (stress-induced phosphoprotein 1)
- Stub1 (STIP1 homology and U-Box containing protein 1)
- Wdr83os (WD repeat domain 83 opposite strand)

Further genes annotated to more specific terms (9):
- Cct4 (chaperonin containing TCP1 subunit 4)
- Cct8 (chaperonin containing TCP1 subunit 8)
- Cct5 (chaperonin containing TCP1 subunit 5)
- Cct6a (chaperonin containing TCP1 subunit 6A)
- Cct7 (chaperonin containing TCP1 subunit 7)
- Tcp1 (t-complex protein 1)
- Cct3 (chaperonin containing TCP1 subunit 3)
- Cct2 (chaperonin containing TCP1 subunit 2)
- Cct6b (chaperonin containing TCP1 subunit 6B)

GO term: protein folding chaperone complex
A protein complex required for the non-covalent folding or unfolding, maturation, stabilization or assembly or disassembly of macromolecular structures. Usually active during or immediately after completion of translation. Many chaperone complexes contain heat shock proteins.
Identifier: GO:0101031
Parent terms: is a intracellular protein-containing complex
Child terms with annotated genes: chaperonin-containing T-complex (9); HSP90-CDC37 chaperone complex (3)
